autosomal dominant intellectual developmental disorder 58
Xenopus laevis, Alliance of Genome Resources disease annotations

An autosomal dominant intellectual developmental disorder that has material basis in heterozygous mutation in the SET gene on chromosome 9q34.

Identifier: DOID:0061032
Synonyms: Autosomal Dominant Mental Retardation 58; INTELLECTUAL DISABILITY, AUTOSOMAL DOMINANT 58; MRD58
Parent terms: is a autosomal dominant intellectual developmental disorder
Evidence codes: IEA electronic annotation

Associated genes (2):
- set.L (SET nuclear proto-oncogene L homeolog): implicated via orthology, IEA based on SET (Hsa)
- set.S (SET nuclear proto-oncogene S homeolog): implicated via orthology, IEA based on SET (Hsa)
